# mitochondrial electron transport, cytochrome c to oxygen

Organism: Rattus norvegicus
Source: Gene Ontology annotations
Aspect: biological process
Evidence codes: IBA biological aspect of ancestor; IEA electronic annotation; IMP mutant phenotype; ISO sequence orthology

The transfer of electrons from cytochrome c to oxygen that occurs during oxidative phosphorylation, mediated by the multisubunit enzyme known as complex IV.

Genes annotated directly (2):
- Cycs (cytochrome c, somatic): involved in, IMP PMID:10980192; IBA
- Cox4i2 (cytochrome c oxidase subunit 4i2): involved in, IEA; IBA; ISO

Genes annotated directly: involved in, IEA (10):
Cox7a1, Cox7a2, Cox7a2l, Cox7b, Cox7b2, Cox8a, Cox8b, Cox8c, ENSRNOG00000066702, ENSRNOG00000069425

Genes annotated directly: involved in, IBA (5):
- mt-Co3 (cytochrome c oxidase III, mitochondrial)
- Cycsl2 (cytochrome c, somatic like 2)
- Cox6a2 (cytochrome c oxidase subunit 6A2)
- Cyct (cytochrome c, testis)
- Cox6a1 (cytochrome c oxidase subunit 6A1)

Genes annotated directly: involved in, IEA; IBA (6):
Cox5a, LOC100361008, Cox4i1, Cox7cl1, Cox5b, Cox7c

Identifier: GO:0006123
Parent terms: is a aerobic electron transport chain; part of mitochondrial ATP synthesis coupled electron transport
